ZNF32 (zinc finger protein 32)
Homo sapiens, ChEA3 tissue library, liver

Content: genes co-expressed with the factor in samples of this tissue

Co-expressed genes (300):
GABARAP, KCNE2, CWC15, MRPL36, OVCA2, UCHL3, SERGEF, SYNJ2BP-COX16, RP11-903H12.5, MDP1, CHMP4A, EMG1, LINC00674, C11orf97, MT1X, TEN1, POLR1H, UBXN8, SMIM2, MT1CP, RP11-81A22.5, SAA4, C10orf143, NCOR1P1, RP11-214K3.25,
ANKRD7, CCDC196, ABHD16A, LIAT1, GPN1, MT1DP, SNUPN, DYNLRB2, ZDHHC4, SRA1, RP11-795F19.5, ACOT6, RBFA, CALML3, LRRC74BNL, TMED6, RP11-73B2.6, RNF2P1, GLUD1P6, COX20, LILRA3, RP11-475I24.9, DEFB109D, CCL27, C16orf46,
C1QTNF9B, CFAP99, AC108938.5, RPL23AP51, ZP3RP, RP11-382B18.5, AP003419.11, RFPL1, CCPG1, PSMB3P2, RP11-505K9.4, RP11-248C1.3, ENPP7P4, AP002884.2, RP11-77K12.5, HCG22, PGBD4P3, LRRC77P, SPINK7, SCGB1A1, FAM25A, MIPEPP3, HSFY2, SCAMP1, RP11-403I13.4,
RP11-84A14.6, AC007228.8, RP11-702H23.2, RP11-369J21.13, AC007389.1, NUPR2, CLDN34, RP5-937E21.8, VMA12, CENPBD1P, CLCA4, RPL23AP52, RP11-345F18.1, XX-FW81066F1.2, H3P4, BMS1P7, TRIM26BP, BMS1P21, FXYD6-FXYD2, RP11-343C2.7, TEX12, RP11-25H11.1, IFITM4P, CCDC179, RP11-98L12.2,
GLUD1P2, AC005779.2, RP13-210D15.4, BP-2171C21.2, PSPC1P1, RP11-212P7.1, RP11-266K4.1, ADAM20P1, PPP1R2P2, SRP54-AS1, LA16C-306E5.2, RP11-403I13.9, CTD-2285G11.1, WASHC2FP, TSSK1B, PFN1P4, RP11-157L3.6, ADRB3, RP11-15B24.3, ANTXRLP1, OR5BT1P, RP11-605P22.1, YTHDF3, FAM238A, GPR79P,
OR5AK2, ST13P5, ZNF705A, SAA2-SAA4, RP11-342A23.1, SIGLEC22P, CTD-2207L17.1, OR7E47P, ATE1OSP, RP11-478C6.2, RP11-343C2.9, RP11-146B14.1, AC023908.1, ERICH6, AC018735.1, PFN1P3, RP11-553K23.2, CTD-2666L21.1, ACSM5P1, PTCHD3P1, MUC22, CTD-2547E10.6, FAM25BP, RXYLT1, RP11-134G8.6,
IMPA1P1, UBE2L2, API5P2, ERICH2, AL365273.1, SLC6A21P, ST3GAL1P1, RP11-741G21.1, TMEM258, GS1-259H13.13, POLDIP2, ULK4P1, OFD1P6Y, RPS21P4, GS1-124K5.8, RP11-96L14.7, ASB15, MRPL35P3, GPR146, ZNF705EP, RP11-403P17.5, AC000095.12, OR6M3P, RP11-111F5.5, CLCP1,
RP11-727A23.1, DEFB109A, NUS1P2, RP11-74C1.2, TRGV2, HNRNPA1P7, RPL13AP7, BMS1P3, RPL13P6, RP11-23J9.6, RP11-508N22.9, FADS2B, OR1R1, RP11-1221G12.2, RP11-128B16.5, RP11-848G14.2, ANKRD20A17P, SEC22B, RPS10P16, LMAN1L, DEFB109B, RP11-206L10.8, RP11-407P15.1, IDI2, CARHSP1,
RPS4XP16, ADAD2, OR52H2P, PCBP2P1, COX7BP2, RP11-6B6.3, AC093642.5, RP11-346J10.2, LINC02881, ENPP7P1, SPTLC1P1, RP11-360D2.1, AC144568.4, CTC-312O10.2, RP11-10G12.2, RP11-303G3.6, RP11-307N16.6, MRPL46, HNRNPA1P62, RP11-885B4.2, TSTD3P, HNRNPCP2, TRGV1, RP11-643G16.4, NKX6-2,
RP11-322E11.6, AC010547.9, RP4-614O4.11, CTD-2313N18.7, PGA5, FAM238B, AC213203.1, HMGB1P35, FAM91A3P, SLC30A5, PDE4DIPP4, C5orf67, MED28P7, RP11-353N4.5, PPP1R2B, RP11-58C22.1, HMGN2P38, RP11-69H7.2, PFN1P6, OR6U2P, RP11-848P1.9, RP11-262H14.11, RP11-453E17.3, AC092798.2, AC010091.1,
AC018804.6, RPL23AP57, PPP1R2P1, RP11-697N18.3, CRNN, GCSHP3, PIGBOS1, VPS11, AC010642.2, LRRC37A14P, KIAA0040, ESRRAP2, CH17-478G19.2, INTS12, RP11-402G3.3, PPP1R2, CTC-490E21.12, IGKJ2, RPSAP41, AC025263.3, AC129778.2, ACYP2, RP11-763B22.3, GOLM2, VN1R34P,
RNASE4, RP11-123K3.4, NUP210P3, SUGT1P1, GLUD1P3, YWHAEP7, RP11-236F9.2, ULK4P2, RP11-834C11.7, WASHC2EP, HMGN2P27, PCBP2, RP11-43F13.1, CEP164P1, RP11-108M9.5, RSU1P3, PLA2G15, RP1-37E16.12, RPL23AP18, RP11-456N14.6, OR10J7P, OR5BK1P, DPPA2P4, RP11-50E11.2, THTPA
